Organism: Homo sapiens
Source: Harmonizome dataset DisGeNET Gene-Disease Associations
Set type: disease
Association: gene-disease associations curated from genetic association studies
Measurement: genetic association by data aggregation from genome-wide association and other genetic association studies

Genes (133):
CRP, DLL1, FOXO3, TNF, CPT2, CHPT1, UGT1A4, GYPA, VEGFA, CHIT1, NOS3, UGDH, GSTK1, PRH2, CD38, AHSP, PRDX5, CADM1, ACTG2, UGT1A5, CP, XPO1, IQCB1, PRRX2, APOE,
CPB2, HBG2, PGD, LMO2, IFNA13, UGGT1, ACTG1, TERT, OGA, FAS, PRH1, HBG1, CD19, H6PD, HSPA4, IL3, ENTPD1, IL6R, TGFB1, CD55, CYP3A4, SOX6, GYPB, TNFRSF11A, CAD,
UGT1A6, CRYL1, HCST, VDR, LPA, TNFRSF11B, GHRH, ACOT7, GSTA1, BCL11A, UGT1A7, CD34, UMPS, UGT1A9, SCD, CAPS, CYP2E1, KLF10, CD59, ZHX2, SERPINA3, ACTBL2, CACNA1H, CSF3, UGT1A8,
HAMP, IFNA1, EPO, IL7, CR1, UGT1A1, GH1, LCN2, KLF1, TRPV1, TNFSF11, HPGDS, ESR1, PMCH, POTEM, SLCO6A1, PRDX1, CD24, HBB, HBA1, TFR2, GPT, ALB, HNRNPA1, SLC35A2,
PRRX1, PTH, F5, PRDX2, GLUD1, GYPE, POMC, LPCAT3, HFE, CPT1A, HBA2, GSTM1, DHODH, GSTT1, F2, CCL18, PC, GATA1, IFNL3, FHL5, UGT1A3, UGT1A10, YY1, MTHFR, CUL9,
PPRC1, ERFE, TFRC, PROS1, SOST, HJV, PSMB6, ELANE

Gene set: Cooley'S Anemia
Link: https://www.disgenet.org/browser/0/1/0/C0002875
